Organism: Mus musculus
Source: TFLink, small- and large-scale evidence (part 2 of 4)

Targets, continued:
H2bc3, Dnajc13, Ccdc69, Zfp93, Mymx, Slc7a2, Rad23b, Lyrm9, Inpp5b, Ttc16, Eogt, Cx3cr1, Abca8b, Cd160, Cxxc5, Kank3, Abhd2, Mdn1, Adamtsl2, B4galt2, Ctcf, Ccr9, Bex6, Itga2b, Angpt1,
Zbtb8os, Tdrd3, Slc10a3, Arnt, Tor3a, Cdc42, Gm43720, Zfp830, Usp45, Sqstm1, Vcpkmt, Gm10719, Plcb1, Fbxw10, Chrnb4, Cdk2ap1, Inpp1, Dusp15, Zfp617, Gkn2, Higd2a, Gsk3b, Dtl, Pcsk4, Wrap73,
Cntln, Armc5, Tfeb, Zc3h8, Csnk1g2, Smad5, Utp3, Fam3c, Dync2h1, Mrps33, Dmkn, Pgk1, Ergic2, Trmt10a, Tmem40, Entpd7, Scd3, Rfc5, Meltf, Dnase1l3, Tax1bp3, Nav1, Mtx2, Ier3ip1, Gas6,
Tsc22d1, Nav3, Mpi, Gm16181, Siah2, Sdad1, Carf, Iqsec1, Calm2, Hamp, Zfp788, Pacs1, Igkv8-30, Tnfsf9, Atl2, Dlc1, Pld3, Hipk4, Adgrl1, Col4a2, Taz, Fosb, Gpr183, Cyp2b10, Syt5,
Ufsp2, Acox2, Popdc2, Lta, Myrip, Gbgt1, Secisbp2, Klhl10, Mylk3, Trim46, Kif1c, Phkg1, Adam19, Ube2t, Rpl30, Vps13b, Sox11, Rmnd1, Pcsk9, Zfp472, Il3, Hypk, Mknk1, Kifc1, Esd,
Srrm2, Slc2a12, Cxcl3, Nipsnap3b, Adck5, Maoa, Pkhd1l1, Serhl, Sh3rf3, Usp22, Spag9, Ciao2b, Sspn, Tpbg, Armc2, Col9a3, Smn1, Ccdc138, Pabpc2, Exoc1, Cln5, Synj1, Lca5, Ly6g6e, Zfp449,
Gk5, Gpr39, Gng14, Lyzl4, Prkab1, Aspa, Fuca2, Nfyc, Csnk2b, Meox2, Ccp110, Ark2c, Anp32a, Rbm5, Irf5, Cep83, Wls, Rasgrp4, Ttc23l, Sel1l, Slc24a2, Cuzd1, Prrt4, Ypel2, Klk1b5,
Rpp21, Cbx5, Nop14, Actg1, Prlhr, Ccdc112, Cntnap2, Slc25a48, Rpl13, Cnbd2, Osgepl1, Fnta, Calr3, Hebp2, Peli1, Kmt5a, Ylpm1, Plekha4, Pus10, Ftcd, Hhipl2, Decr2, Tagln, Gkap1, Morn2,
Ormdl2, Chek1, Togaram2, Golt1b, Sugp1, Slc7a11, Birc7, Mars2, Zdbf2, Tfdp1, Myrf, Nhlrc4, Rnf115, Dhx30, Abcg4, Cox5b-ps, Nsmce4a, Hipk2, Topaz1, Shank2, Zfp954, Bzw2, Nova2, Rsbn1l, Smim10l1,
Dnai2, Hoxd3, Ip6k1, Dnajc24, Ddah2, Snx29, Atg9b, Copg1, Hoxb1, Trim68, Alpk2, Mesd, Ier3, Wac, Cdk6, Zfp24, Kat8, Fzd3, Tspan4, Ppp1r13l, Grip1, Cbarp, Mark2, Phactr4, Mgat2,
Ddb2, Dot1l, 4930544D05Rik, Inpp5e, Emc3, Klhl38, Nacad, Hdac4, Casq2, Garem1, Dll1, Duox1, Grpel2, Mdk, Samd4, Tefm, Suclg1, Helb, Rbpms2, Sytl1, Gcnt7, Ciapin1, Meaf6, Sardh, Pdgfra,
Tmem145, Ccdc71, 9130213A22Rik, Gns, Prdm5, Slc68a1, Ifnl2, Ctdp1, Pou6f2, Sephs2, Ctf1, Tmem100, Myt1l, Ppp1r3c, Krt7, Hepacam2, Sec14l2, Dpp4, Adgrb1, Myo7a, Myom2, Ppp2ca, Acin1, 4930579F01Rik, Spsb3,
Nisch, Cep126, Hs3st2, Myd88, Lrrcc1, P2rx3, Dgkh, Atg4c, Vps36, Nrsn1, Ccdc154, Galr1, Ovca2, Sdc4, Cpne2, Odaph, Hacd4, Cd4, Dhrs13, Gls2, Zyx, Copg2, Pomt1, Adad1, H2ac22,
Ankrd35, Fam13b, Lactb2, Ccdc62, Tgfb1, Ak7, Ndufs2, 2610028H24Rik, Usp2, Nup160, Dnajb1, Pnliprp2, Wdr4, Commd1, Trp53inp1, Epb41l1, Aicda, Ush1c, Hoxb13, Plekha1, Coq5, Mansc4, Syt1, Dmrta1, Mgst3,
Mybphl, Ang, Ttc8, Hmcn1, Krt19, Efhd2, Frs2, Slco2a1, Ywhag, Snx21, Mad2l1bp, Tlk1, Bcat2, Lsm14a, Cenph, Bltp1, Chrng, Cfap73, Tbc1d9b, Hpcal1, Gpr27, Ttc24, Asb16, Itgb2, Sybu,
Rad51c, Bicd2, Eri3, Ttll5, St8sia1, Ei24, Gng4, Slitrk5, Adgrl4, Nudt18, Slc22a23, Ankrd17, Wdr70, Gfod2, Ptrh1, Gxylt1, Slc9b2, Uqcc5, Nsun7, Stk32b, Gpr173, Prrg2, Atg13, Zfp964, Il12rb2,
Spart, Fabp6, Cntnap5a, Med13, Hnrnph3, Smug1, Ccdc50, Yipf2, Upp2, Oprk1, Nol12, Ube2j1, Gatad1, Ppp4c, Lrp1b, Aldh8a1, Ddx54, Ckap5, Nup50, Slc39a2, Ermp1, Zbtb7c, Chp1, Daw1, Trim39,
Metap1d, Srgap3, Mrpl35, Zfp597, Arid3c, Calm3, Tia1, Ppid, Gmeb1, Retreg2, Rhbg, Popdc1, Hsbp1, Snx6, Fbxl17, Ackr2, Zbtb17, Hsd17b1, Sec24a, Tubg1, Zfp101, Insc, Inpp5k, Mro, Mlf1,
Ntng2, Tlcd3a, Ska1, Snx33, Muc6, Bid, Ap1b1, Herc6, Vcf1, Wnk2, Gin1, Pak4, 1700102P08Rik, Ssc4d, Snx24, Ddx55, Gch1, Cpt1b, Prnp, Rpf2, Oxa1l, Lgals3bp, Gm10775, Phldb3, Gm17606,
Ptgir, Serpina1a, Thumpd1, Ppp1r3b, Rara, Sp1, Ripk3, Grep1, Nrgn, Slc19a3, Rbbp4, Traf7, Slc35b3, Ptpn20, Tgfbr2, Ttc28, Slc16a6, Il6, Zfp422, Dok1, Cdca3, Spg7, Dhrs7c, Zfp667, Ivd,
Rprd2, Setd6, Ntaq1, Bdkrb1, Prss30, Rnase2a, Elac2, Rcbtb1, Fbln1, Dpm3, Anxa8, Vegfc, Afap1, Gps1, Smim20, Spmip11, Itga9, C1qa, Fut2, Sbf2, Zbtb3, Dennd1b, Tmprss2, Dph3, Nudt22,
Gng3, Qsox1, Tfap2e, 4930556J24Rik, H2bc14, Arhgdig, Trbj1-5, Cfdp1, Ypel3, Clec2m, Armcx5, Alpk1, Taf4, Rnf7, Ube2v2, Lmf1, Ints1, Ccar1, Nat10, Uqcrc1, Triobp, Slc25a42, Myoz1, Fgr, Alkbh2,
Wdr91, Mtmr4, Lrrc15, Msh4, Serac1, Dhcr24, Igfbp4, Scarf2, Snrnp200, Psmc5, Igha, Hgs, Manf, Ttc1, Spata33, Sgta, Gpr142, Tmem106a, Hap1, Sack1b, Adam18, Slc8a3, Fas, Nrros, Orc1,
Cers5, Alg3, Msi2, Ccna2, Ptprd, Vgll3, Nherf1, Scly, Dera, Kitl, Sfta2, Rpl23a, Thbs1, Ppara, Tex35, Tmc4, Topbp1, Trim56, Tfip11, Slc1a5, Ppy, Crebzf, Spopl, Ttc39c, Ahsa1,
Prkce, Uap1, Msrb1, Dnai7, Rc3h2, Larp6, Slc35c1, Mturn, Adam1b, Tcfl5, Prdx2, Actr3, Trpv3, Trf, Slc30a7, Rfx3, Oas1f, Fam135b, Mrpl50, Fbxo32, Mgarp, Jmjd6, Scpep1, Cd34, Acss2,
Rab1a, Slc26a9, Wdr77, Pkib, Tbc1d23, Trpc6, Snrpc, Aco2, Osbpl9, Naaladl1, Spcs1, Mapk13, Nab2, Ccne1, Ap2a1, Pla2r1, Pik3cd, Gast, Tmem184a, Tmem200a, Scaf4, Eps15l1, Crybg2, Nlrp3, Zfp280c,
Ebp, Fscn2, Tacr3, Prkcz, Ppig, Sall3, Mettl15, Zscan25, Hpd, Ccn5, Fxyd5, Plekhg2, Gpld1, Spryd7, St7l, Tac2, Krt71, Rplp1, Psme3, Prkd1, Dzip3, Ctnnd2, Sik1, Kdf1, S100b,
Slc26a5, Rps6ka3, Fnbp1l, Dcaf8, Sh2b2, Slc25a2, Gfer, Ccdc85b, Rspo1, Entrep3, Urb2, Pik3ip1, Smarcd2, Wnt2, Drosha, Cyp2d22, Dusp5, Fam98b, Pgs1, Slc40a1, Gprasp3, Clic4, Mief2, Apol10a, Eef1g,
Idua, Gpr176, Dpy19l1, Riiad1, Pgam1, Mapk1ip1l, Zic3, Kbtbd3, Hcar1, Noto, Il27ra, Or10ad1c, Rab32, Ihh, 1700028K03Rik, Hoxa9, Mfap5, Klk9, Pfas, Acaca, Pltp, Ece2, Klhdc1, Vps50, Muc2,
Shox2, Gfpt2, Cenpw, Ric3, Slco2b1, H2-Ob, Crybg3, Zfp69, Ube2n, Fubp1, Mapk1ip1, Rap1b, Znrd2, Cdc25a, Rere, Acvrl1, Gmnn, Zfp791, H2-DMb1, Cnot10, Rsph3b, Cd209g, Vps9d1, Foxa3, Xylt2,
Palm, Avil, Ghr, Tdh, Stx1a, Hook3, Ctr9, Epb41, Chdh, Tspan31, Srsf2, Cnga1, Slc38a1, Entrep2, Mtnd1, Rabggtb, Cd1d1, Igfn1, Rack1, Slc67a2, Parp12, Upf2, Atp6v1g2, Hdhd3, Atoh7,
Tgfb3, Ccdc6, Samhd1, Thsd1, Gcnt1, Gtf2h4, Arhgap28, Ddx31, Rps27a, Hsd17b11, Synpo2l, Topors, Isg20, Col11a1, Lhcgr, Gstcd, Ptpn22, Olfm3, Gramd2a, Mea1, Bpifc, Rabgap1, Thoc2, Mark3, Psmg2,
Zfp592, Set, Foxd2, Adh5, Zfp879, Prm2, Zfp846, Pdia4, Cyb561d2, Zfp981, Ptp4a3, Ankrd27, Dnaja2, Calcb, Sema6d, Timm21, Tbc1d14, Plppr5, Casp16, Spry4, Fcsk, Arl5b, Tshz2, Cnnm3, Barhl1,
Mipol1, Tnfrsf10b, Ebna1bp2, Katna1, Fer1l6, St6galnac6, Fmnl1, Ano9, Gm3604, Mael, Tnfrsf13b, Ubr1, Rnpep, Ccdc137, Chmp1a, Gm10717, Hnrnpab, Ghsr, Kcnh7, Slamf8, Otud1, Pde4dip, Eif2s1, Eef2kmt, Phf11,
Ephx4, Dazl, Ncapd2, Cse1l, Gm10295, Smdt1, Sema3b, Cttnbp2, Parp10, Foxc2, Abhd17c, Lrrn4, Hnrnpa0, Adam30, Adamts4, Siglecg, Capns1, Cd5, Nsrp1, Plcd4, Arf6, Snrnp35, Zbtb43, Zfp36, Farsb,
Nckap5, Galr3, E030030I06Rik, Nrk, Apoe, Pfdn5, Pygb, Tmprss5, Gpr68, Camk2a, Nol9, Cib2, Pm20d1, Fyb2, Them4, Zfp82, Gart, Lypd9, Ephx1, Rab40c, Zfp319, Hace1, Recql, Uba2, Pals1,
Hrh4, Ppp1r14bl, Pecam1, Zkscan1, Snrpe, Xlr4a, Hps5, Enc1, H4c1, Nox4, Npsr1, Bicc1, Il22b, Dio1, Qars1, Cyp1a2, Sypl2, Synpo2, Dctn4, Lin7b, Zrsr2-ps1, Pspc1, Gpr83, Vdac3, Gdf6,
Prxl2c, Csf3r, Myzap, Pts, Mettl14, Sccpdh, Exoc6b, Hemk2, Retreg3, Ehd4, Dhrs1, Lhx6, Frmpd1, Kdg4, Mrps22, Gca, Kdm2b, Sos1, Rgs22, Arhgef9, Cdkl5, Fam114a1, Map1lc3b, Lcn12, Ankib1,
Zfp354a, Slc25a40, Mlana, Tmem268, Dlgap2, Gm10715, Nphp3, Mtmr6, Slc43a2, Golga1, Polr2b, Fgf18, Gdnf, Prelid3b, Nptx1, Tars3, Gnb1l, Ubr4, Aars2, Diaph1, Trip4, Mad2l1, Rpl4, Slc35g2, Adpgk,
Tmigd1, Mrps35, Wasf2, Phldb2, Nt5c3, Ten1, Lsm8, Trem3, Arhgap21, Pip4k2a, Dhx9, Gm9903, Sebox, Zfp947, Rad54b, Klhl21, Pde9a, Tmem161b, Tecpr1, Rb1cc1, Snx12, Gm21992, Gas7, Stx5a, Nnt,
Adrb3, Alg1, Adamtsl3, Vrk2, Acox1, Zfp677, Ipp, Rhoa, Dcps, Camsap1, Trmt2a, Maged1, Fetub, Lig4, Foxp4, Hcfc2, Pfkfb3, Ppm1k, Eef1akmt3, Mroh6, Resf1, Pxk, Npc2, Dnah2, Shf,
Zmynd8, Cux1, Hmgcl, Ktn1, Adcy8, Gm9996, Tgfbr3, Nmnat1, Fndc1, Tapbp, Stat3, Poli, Faim2, Lysmd3, Cetn4, Irak4, Wnt7b, Lgals1, Ogfod2, Cox14, N4bp2, Sema6a, Txndc12, Dnajb11, Btbd3,
Vopp1, Fuom, Zfp541, Serpinb9, Ndufb11, Fezf1, Klk7, 1810024B03Rik, Tmem233, Gatc, Rap1gap, Scai, Apba2, Rabgef1, Pcx, Rgma, Pask, Fcrlb, Cd37, Klf11, Prr3, Gnb1, Stk16, Prkar2b, Ccnl2,
Ifnl3, Htra3, Rfng, Prpf19, Aldh6a1, Spmip2, Tcte2, Scp2, Tns4, Actn2, Ndufc1, Spo11, Bbs7, Fos, Igsf21, Itga10, Shkbp1, Rtcb, E2f8, Smim35, Hpf1, Kif3a, Irak1, Cda, Dcun1d3,
Psmc6, Slc6a19, Lpin2, Ubn2, Fam234b, Glrx, Thap11, Myadm, Luc7l, Spin1, Atg4b, Foxa2, Nefh, Itsn1, Enah, Gm26938, Uqcrb, Ccdc167, Sdhaf4, Arhgef7, Kcnj15, Cym, Ubap2l, Zfp354c, Tm7sf3,
Neurod4, Aldh1l1, Taf9b, Slco5a1, Tfr2, Alyref2, Serp1, Ppp1r21, Dusp13, Gm28308, Svil, Mapkapk3, Krt83, Ppfia1, Bnip3, Oasl1, Ankrd52, Pitpnm2, Cdca8, Lrrtm1, Slc2a5, Cdkn2d, Nrip1, Ccdc121rt2, Ephb4,
Alkbh5, Lrp4, Rps6kc1, Rgs19, Esf1, Plpp2, 4930438A08Rik, Larp1, Rasl2-9, Pigl, Dalrd3, Cpsf6, Pfkfb1, Tmem43, Ankrd23, Epha8, Atp2a3, Prmt8, Grid1, Atrn, Myadml2, Rtp2, Dgkz, Tmed5, Hoxc8,
Acot12, Nmt2, Unc79, Iqcf1, Igfbp3, Tmem33, Dhx34, Pknox2, Srrm4, Ormdl1, Ctc1, Tgs1, Ccdc110, Dynlrb2, Grid2ip, Ppp1r36, Mtor, Elmod2, Slc25a54, Tk2, Tacr2, Trappc12, Cnih2, Fam117a, Lhx4,
Rpn1, Fcor, Isx, Asb6, Dcst1, Kirrel3, Lrrtm4, Ndrg3, Prodh, Zfp526, Cbln3, Tmem232, Ube2q1, Ap1s3, Fasn, Emilin1, Gm20662, Wnt9b, Afg1l, Patz1, Mrtfa, Lrpap1, Tafa5, Rgs7bp, Rnf183,
Sms, Glis2, Rab26, Retn, Sdr9c7, Zbtb9, Ptprs, Prkaca, Spag5, Mettl25, Rnf40, Dach2, Cpxm2, Ttn, Patj, Hsd17b3, Cacnb1, Gps2, Cebpa, Fmo5, Nup210, Gm5475, Slf2, Pced1a, Flrt1,
Bmi1, Aoc1, Ccz1, Depp1, Tnpo2, Elf3, Sec23b, Pnliprp1, Fam81a, Slc5a6, Pabpc1, Parvb, Kcp, Proser3, Ryr1, Arhgef38, Ptprn, Ankfn1, Eif4a3l1, Xtbd1, Lgals7, Snrnp40, Dmpk, Setd1b, Erg28,
Tex15, Srsf7, Tgif2, Anxa4, Kif2b, Mien1, Sel1l2, Hsd3b7, Parn, Adam10, Bcor, Spsb4, Coq6, Ptk2b, Lrp12, Nup43, Tsga10ip, Sstr2, Fgf8, Obi1, B9d2, Ptges2, Lrrtm3, Snx16, Eeig1,
Snorc, Gm26965, Gabrb1, Dab2, Cd1d2, Vamp2, Letm1, Eif4g2, Trpv4, Tbc1d1, Prrt1, Spns1, Rps20, Cenpo, Elavl4, Ca6, Slc35b2, 1700028J19Rik, Prkar2a, Cetn3, Pdgfrl, Mrps16, Pdcd4, Det1, AY074887,
Tmem59l, Tmem26, Zic5, Ankrd16, Gdpgp1, Zfp747l1, Dhodh, Ap3s1, Slc37a2, Ccdc85a, Rps3, Smu1, Cyb5d2, Slc41a2, Aebp2, Letm2, Ppp2r1a, Mtus1, Fscn1, Mix23, Dach1, Lrfn2, Tmem267, Gltp, Arhgef25,
Smpd5, R3hcc1l, Sdcbp2, Dnaaf11, Ccdc127, Xntrpc, Map2k7, Ube2o, 1700128F08Rik, Tbc1d10c, Trim52, H1f8, Them5, Ttc14, Mettl3, Ajm1, Kcnj5, Eif2b4, Slfn5, Chit1, Pycr3, Dnajc25, Marchf2, Nit1, Fbxo46,
Whrn, Dpp6, Btbd19, Mob3c, Nr4a1, Cyp4b1, Mpo, Kcnab2, Khdrbs1, Atp1b2, Kcna5, Fkbp1a, Utp6, Foxk2, Ap1s2, Nfyb, Tuba4a, Morc3, Cped1, Fbxo17, Dek, Pi4k2b, Prxl2b, Crbn, Polr1has,
Hspa12b, Lpar2, Lactb, Vrk3, Rnf38, Xpr1, Plrg1, Myorg, Fcrl1, Zbtb7a, Slc6a12, Zfp607b, Rpl10a, Ccl6, Traf3, Hcrtr2, Mpv17l, Ftdc1, Cul1, Thpo, Arl10, Trpm5, Dhrs9, Ghdc, Bcl6b,
Zfp804b, Osbpl10, Nav2, Morn5, Dipk1c, Sclt1, Mphosph10, Rnf25, Ovol3, Lgmn, Ndrg4, Gla, Prrx2, Vamp1, Anxa9, Farp1, Mrm2, Nxf1, Col11a2, Hycc1, Sema4c, Fau, Dmrta2, Recql5, Cipc,
Hs6st2, Golga7, Vdac1, Slc1a4, Ciao1, Alox15, Trex2, Plod1, Gabbr2, Pelp1, Pcolce, Cacnb3, Or9k2, Smim8, Tex29, Rab8b, Lrrc75a, Rnf5, Large2, Aldh9a1, Arl1, Trp53i13, Shprh, Rps6kb1, Mrpl15,
Or10ad1, Rps3a1, Mef2a, Il27, Gm10392, Ints8, Lifr, Ltb4r1, Pacsin3, Brcc3, Txnip, Swt1, Itga8, Efcab11, Ctbs, Zfp426, Gpn3, Nabp2, Map6, Zc3h11a, Cog7, Zfp558, Chrm2, Trmt10b, Atxn7l2,
Ppp1cc, Lrp8, Zfp935, Tmem54, Shb, Ndst2, Gorasp2, Scnn1a, Vcp, Prr36, Fam220a, Steap1, Usp25, Tmem209, Armc3, Txndc5, Brd10, Scrn3, Cndp1, Hoxa3, Sowahb, Ccdc81, Fbxo10, Sox6, Slc22a3,
Cuedc1, Yju2b, Sec16a, Pithd1, Mthfr, Atp1a1, Ackr3, Pip5k1a, Ano7, Glb1l3, Zfp706, Dennd5a, Gm29609, Ccdc87, Blk, Ccny, Sycp1, Maneal, Il13ra1, Ado, E130208F15Rik, Mtx1, Nup58, Znhit3, Kif18b,
Harbi1, Ccl7, Tipin, Mbnl3, Erfe, Galnt4, Hsdl1, Tdrd9, Tmem72, Hoxd12, Asb1, Eif5b, Plcl1, Vamp3, Stip1, Mfhas1, Dvl1, Ccn4, Aen, Zfp961, Setd5, Mrpl22, Fbxo5, Herpud1, Slc45a3,
Iqcb1, Pih1d1, Il4, Slc26a6, Numbl, Oplah, Dlgap4, Uck1, Ark2n, Tfg, Tdrd6, Ciroz, Zbtb47, Mmp24, Chst15, Mcoln1, Aldh16a1, Mapk4, Vps28, Ptprz1, Trmt5, Pias2, Phkb, Lbh, Cystm1,
Kif21b, Ube2d1, Gm20518, Ugt1a9, Nr2e1, Ablim3, Slc4a2, Sh3rf2, Asb2, Dctn5, Olfml3, Trav6-3, Fam50a, Nifk, Pprc1, Rnf149, Lep, Plpp6, Tmem150a, Dip2c, Cep164, Atp6v1f, Ncoa5, Tmem70, Lcorl,
Kiz, Ykt6, Gtf2ird2, Hbb-bs, Gml, Usp30, Apaf1, Kcne2, B3gat1, Ctns, H2ac6, Mims1, Pkp1, Ppp1r16a, Trim44, Endov, Tafa2, Cep295nl, Sgf29, Kcnq4, Usp4, Polrmt, Cyfip2, Pax6, Lmtk3,
Atp4b, Dnajb5, Plekhg3, Ate1, Pnpo, Fhad1, Tram1, Clxn, Onecut2, Timm17a, Kctd8, Lig1, Gm10521, Fam13c, 8030474K03Rik, Stxbp5, Ddx24, Sp3, Grik3, Dars2, Ass1, Ptchd3, Cdkn2c, Bank1, Mmp28,
Adam12, Zfp771, Kif2a, Cfp, Smcp, Ccdc120, Gpd2, Hsh2d, Dusp6, Vps37b, Tas2r40, Leng9, Etv4, Ttc9c, Eddm13, Mtbp, Zfp930, Brca1, Ints2, Ccdc162, Ube2d2b, Mtmr1, Kdm3a, Orc4, Rnf111,
Nol11, Cmtm1, Babam2, Usp42, Atp5f1b, Tafa3, Bahd1, Slc6a8, Iqub, Neurl2, Ptp4a1, CN725425, Lhpp, Taldo1, Ccm2, Usp20, P4hb, Tmem35b, Tpra1, Cimip2b, Dpf3, Dph1, Ptchd4, Kri1, Isy1,
Mdga1, Lrrfip2, Copz1, Ext1, Kif28, 1110004F10Rik, Dcxr, Fyco1, Bcl2l13, Mrpl53, Chd4, Map3k9, Mroh8, Sparc, Cd82, Pet100, Tal1, Sgk3, Lama5, AU041133, Nrsn2, Emc8, Elmod3, S1pr1, Ppcdc,
Ilf3, Zfp982, Carnmt1, Actl11, Sertm1, Pbld1, Zfand2b, Kyat3, Nedd1, Zkscan8, Cort, Gpr149, Rfk, Sptb, Mpp1, Hnrnph1, Phc2, Wdr86, Kiaa0100, Opcml, Cemip2, Phf14, Anp32e, Psme1, Usp14,
Septin6, Lrrc25, Rab23, Wdr93, D2hgdh, Tmbim6, Zfp563, Mob4, Alkbh8, Jsrp1, Spesp1, Snd1, Krr1, Pigw, Dpep1, Erbb2, Phactr3, Uros, Srpra, Sema6b, Hadhb, Dnmt3a, Cdh10, Fam20c, Npas1,
Rusf1, Lin9, B4galt3, Zfpm2, Gm20458, Ttc29, Ccsap, Zpr1, Pax7, Dhfr, Mmgt2, Csnk2a2, Kcnj1, Gstp1, Efcab10, Lrrc58, Arhgap10, Zbtb48, Zbtb35, Hal, Tspan12, Gm10643, Btbd10, Ammecr1l, Akr1a1,
Litafd, N4bp2l1, Tnik, Sparcl1, Kif11, Btbd2, Ttc13, Iba57, Prrg4, Ccdc152, Bpifa1, Pold3, Tpm1, Nadsyn1, Tmem154, Cwc27, Asxl3, Frg2f1, Cdc42ep2, Hnrnpll, Gm10306, Med27, Mbp, Spg21, Cyb5d1,
Sema4b, Kcna6, Seh1l, Klhdc10, Naa30, Plekhb2, Deup1, Tmub2, Ush2a, Rabep2, Rab3ip, Abca13, Adgrl3, Myo3b, Fosl1, Nck2, Ssbp3, Ralb, Adcy3, Lrrc14, Uggt1, Glis1, Gmppb, Skp1, Meiosin,
Arid4b, Airim, Pld1, Grik4, Prkx, Stard8, Pde10a, Larp4b, Rpl27, Zbtb11, Cfap161, Hsf1, Dock2, Unc93b1, Uck2, Pkd1l2, Eif5, Abl1, Dnmt3b, Hk2, Gm28044, Vasn, Dennd4a, Rwdd4a, Dnaaf4,
Fanci, Slc41a1, Cysrt1, Ermap, Myo1b, Nipbl, Adamts10, Flot2, Maf1, Cand1, Bbs1, Dnai3, Zfp87, Pmm1, Pxt1, Jrkl, Tsr3, Gcfc2, Zswim4, Snap47, Kcnh8, Rhod, Spink10, Fcmr, Crispld2,
Onecut1, Mindy1, Tbc1d31, Zfp704, C130050O18Rik, Cemip, Pcbp3, Dao, Rtn4rl1, Dsel, Plppr4, Cep78, Fev, Itgb1bp1, Cd300c2, Hs2st1, Trappc6b, Mapkap1, Trim3, Ccdc141, Styk1, Meioc, Coxfa4, Cenpl, Btg1,
Sh2d4b, Eif4a3, Sdk2, Tox2, Ttc21a, Pttg1ip2, Zfp451, Shld2, Cntnap5c, Gm42674, P4ha2, Ptprg, Zfp169, Zfp949, Pcsk6, Med1, Sfswap, Tab1, Lin28b, Pigc, Man2b1, Emc1, Pepf, Spdye4c, Nup54,
Siglec15, Phlpp1, Rph3al, Ankrd1, Foxr1, Rab6a, Pom121l12, Brk1, Teddm1a, Plekhg6, Ferry3, Ficd, 5730522E02Rik, Haus1, Dpysl3, Ccdc13, Sack1g, Mlph, Bsg, Ran, Wfdc3, Klhl34, Lgi4, Prap1, Prkg1,
Ms4a10, Septin1, Slc52a2, Nme2, Chrnd, Ppcs, Gstp2, Tmem116, Dnpep, Txlnb, Vgll2, Ints6, Poldip3, Rab38, Ezr, Zscan5b, Sec14l5, Lin37, Paip2, Blnk, Ebpl, Elac1, Arhgap8, Dkk3, Hddc3,
Ldc1, Gm20449, Chaf1a, Ctnnbl1, Bag3, Brf2, Lrit3, Plxdc1, Gabre, Mgst2, Usf1, Pbxip1, Svop, Naa35, Ntn3, Parp11, Terb2, Fam149b, Uba3, Arfip2, Psd2, Prepl, Phf12, Gbx2, Cnot9,
Strn3, Cryl1, Ddx49, Lrba, Eif4enif1, Aldh18a1, Snurf, Nmral1, Ctu2, Ccdc18, Cebpz, Pcp4l1, Sprtn, 2200002J24Rik, Lrriq3, Dcaf13, Gata4, Scube2, Osbp, Phf21b, Gml2, Lrrc8b, Npm1, Micu1, Rfx1,
Nfatc2ip, Epha4, Peak1, Wdr95, Lrrc2, Slc16a9, Uvssa, Clip3, Vwa5b1, Ighv1-62-1, Shisa7, Senp3, Gm49486, Atp23, Ofd1, Plag1, Ppia, Dapk3, Adgrg2, Ly6g6d, Polr3f, Map2, S100a3, Glp1r, Skic2,
Phgdh, Ablim2, Mtr, Sowahc, Ift22, Tuba1b, Prss56, Sptbn4, Lamtor4, Poc1a, Ppp2r2d, Zfp639, Hfe, Baiap2l2, Chst3, Ccdc125, Stk33, Irf2bp2, Amdhd2, Nol8, Lrrc30, Micall1, Polr1f, Gm4779, 1500011B03Rik,
Ube2h, Ncbp2as2, Cdc37, Maco1, Lcor, Atp2b2, Bhlhe41, Rrp15, Gramd1a, Myo9b, Tmem80, Rnaset2b, Ice2, Erp29, Angptl2, Eny2, Glcci1, Adrm1, Krtap15-1, Myo1g, Faap24, Gcgr, Tnn, Ccndbp1, Stk3,
Areg, Braf, Kcnj14, Zfp648, Capn12, Msl3l2, Trim50, Ap2b1, Accsl, Wfdc16, Ythdc1, Gm20547, Nr5a2, Mcu, Dnal1, Meak7, Nelfcd, Sgpp1, Aco1, Cbx7, Tbc1d17, Lpcat4, Lpgat1, Mtmr7, Camkv,
Card11, Selplg, Cntrob, Stx3, Smc6, Cd109, Cyb5r2, Sema5b, Lypd8, Tmem117, Rfx7, Pnpla8, 9030612E09Rik, Lrriq4, Ralbp1, Fam169a, Klhl36, Ar, Gm20671, Slk, Rbm20, Fbxo28, Ocrl, Fancg, Nme1,
Cep85l, Timm23, Trh, Pabir2, Bpifb1, Snapc1, Efcab3, Cyp2d10, Kmt5c, 1700019A02Rik, Tarbp1, Rgs16, Strada, Arhgap39, Aff2, Cfap46, Rasa4, Slc12a8, Neurod2, Mov10, Sh3bp1, Chid1, Exoc8, Npr2, Abcc4,
Vps39, Or6ae1, Ncam2, Aqp1, Rbm12b2, Arl2, Trim71, Ltbr, Trim21, Slco4c1, Brix1, Minpp1, Snrpf, Egr2, Heatr1, Pram1, Aig1, Acte1, Creb3, Eef1d, Nek9, Mapk8ip3, Lrrc27, Csrnp3, Gstm1,
Rhbdf1, Gemin6, Pdzrn3, Matn4, Sec14l4, Tssk1b, Kif1b, 4930544G11Rik, Arhgap33, Sox5, Tacc3, Mmd2, Ctnna3, Lrrc40, Ascl4, Wdr1, Adgrg5, H2bc7, Krt79, Crem, Atp5po, Dgat1, Nhs, Clic6, Srgn,
Chmp4b, Actl6a, Htr1f, Pan3, Me1, Cyp20a1, Wtip, Gtpbp6, Slc25a35, Ugt1a8, Cdc42bpg, Fxn, Kiaa0895, Meiob, Heatr5b, Nedd4, Bod1, Ppp4r4, Slc30a10, Mex3a, Dnaja4, Prkdc, Mrps26, Abcc1, Krt222,
Slc25a15, Sumo3, Cacna1d, Gpbp1l1, Gjb1, Gm21981, Cnih4, Sgk1, Ache, Rbpjl, Vil1, Ublcp1, Insr, Marf1, Top2a, Dhcr7, Adcy10, Fam110a, Egfr, Mc5r, Ggt1, Ncoa6, Myo18a, H2-Eb1, Glod4,
Arpc1a, Tst, Sipa1l3, Adamtsl4, Nicn1, Rdh10, Gm6034, Ckap4, Cacna1s, Polr3a, Ube3b, Cd8a, Ppm1h, Thbs3, P4htm, Pkn3, Snrpa1, Dcaf12, Ctsll3, Hspd1, Ttc38, Urah, Efcab14, Cabp2, Rab11fip3,
Rnmt, D5Ertd579e, Ift38, Cdr2, Clstn3, Srsf4, Opa3, Tubgcp5, Parl, Nr2f6, Got1l1, Narf, Ppp1r17, Lrrc74b, Arhgap11a, Gk, Pdia2, Rps24, Stard9, Ddx52, Rbms2, Ehbp1, Fzd5, Mios, Gpbp1,
Tmem131, Ttc22, Rhbdl3, Hopx, Nms, Kcnip2, Csgalnact2, Ipmk, Uso1, Cdh2, Map3k10, Trpd52l3, Exosc3, Ntrk2, Nuf2, Wnt10a, Zfp503, Morf4l1, Tssk5, Tifa, Armc7, Kansl1, Slc35b4, Mtus2, Arhgap36,
Pgap1, Nckipsd, Il1r2, Hcn1, Ccdc8, Clpsl2, Psen2, Sbno1, Pi4kb, Mfrp, Pank2, Cenpa, Krtap10-31, Ptgfrn, Dcun1d1, Pop7, Tmem37, Vamp8, Galns, Nsfl1c, Rnf144b, Pfkfb2, Gtf3c1, Zfp760, Gm9958,
Fam53b, Col20a1, Gm10309, Pgap2, Trbj2-5, Pptc7, Abca17, Bend6, Rspo4, Il17b, Elp6, Tgfb2, Pdk1, Bpnt1, Mapk9, Fermt2, Gopc, Cxcr1, Megf6, Rffl, Mphosph6, A730061H03Rik, Extl2, Itga3, Tctn3,
Slc60a2b, Rhot1, Mrps24, Vapa, Sult2a4, Sec24d, Nudt16l1, Siae, Nmb, Nt5e, Tmem168, Zfp40, 2310061I04Rik, Rsad1, Nr4a2, Rnf166, Enpp1, Lratd1, Fat2, Zfc3h1, Ubp1, Def6, Gemin2, Efl1, Mat2b,
Mlec, Hspa5, Usp19, St6gal1, Hrob, Epb41l5, Ift81, Stard3nl, Nup214, Faap100, Per2, Scfd2, Trio, Sema4f, Pum2, Gm14180, Zfp174, Gm12830, Sptlc1, Slc39a11, Fam47e, Prkaa2, Hic2, Scaf11, Atp8b3,
Becn1, Zswim6, Col6a4, Rint1, Champ1, Lpar1, Serinc2, Samtor, 2810021J22Rik, Skil, Rab5c, Cep135, Ston2, Nek4, Smarcc1, Atp6ap1, Dcaf4, Scube3, Dap, Larp1b, Rgs7, Dpm1, Nanos3, Uts2r, Trim17,
Crnkl1, Pcsk2, Lrfn3, Cd22, Rab21, Mmachc, Gm49948, Chtf18, Kyat1, Wasf1, Ppip5k2, Zdhhc24, Psme4, Zfp64, Cirsr, Arhgap17, Tbcd, Hps1, Thap3, Myo5a, Kctd6, Pdcd6, Galnt17, Adamts7, Arpp21,
Trpv5, Cdk5r2, Igf2r, Marchf10, Crhr2, Nhlrc3, Ext2, Ninj2, Diablo, Vash1, Gabrr1, Lipt1, Abcb1a, Slc47a2, Pole4, Nomo1, B3gat3, Ier5l, Atp2c1, Fam89b, Kbtbd4, Ntan1, Alkal1, Scarb1, Hoxb3,
Cox19, Vsnl1, Akip1, Plppr1, Cldn1, Got2, Thsd7b, Ddi2, Zfp383, Zfp661, Arpp19, Ice1, Uqcrfs1, Vkorc1l1, Pon1, Cops4, Prss46, Myoz3, Caprin2, Npcd, Trdj1, Tmsb10, Stpg3, Cdhr4, Ifrd1,
Pfkfb4, Zfp385c, Tmem164, Psip1, Kif3b, Brip1, Lpin1, Calml3, Pip4k2b, Fosl2, Fancd2, B3galt6, Psma8, Lmo2, Dph5, Naa80, Shisa9, Pir, Anapc13, Clp1, Slc4a1ap, Med4, Mcee, Itgb4, Spag7,
Eif2b2, Akap8l, Cd28, Derl2, Fam120b, Deaf1, Tmem59, Cct5, 2310034G01Rik, Sec63, Ddx42, Neurl3, Zbtb20, Tcerg1, Deptor, Dynlt5, Alox12, E230025N22Rik, Rnf144a, Zfp866, Crybb3, Hid1, Aldh1l2, Fahd1, Clip1,
Tyw3, Mrps30, Krtap10-21, Eci3, Arl16, H2ac18, Tmem234, Spop, Fmr1, Nop10, Rnpc3, Pno1, Prss35, Reck, Gpalpp1, Syt3, Taf11, Cxcl5, Lamtor1, Stard10, Ttyh1, Rdh7, Wfdc10, Ercc2, Barx2,
Tmem175, Gm19426, Vax1, Fam204a, Tmed7, Tbkbp1, Col4a4, Lrrc10, Ap4e1, Hoxb6, Smyd1, Ptpn11, Acaa2, Creb3l2, Agpat5, Syne4, Tbp, Fcgrt, Cnmd, Urad, Mxd1, Rpa1, Sfxn5, Sgpl1, Scamp3,
Nap1l1, Pstpip1, Nup37, Nsa2, Cdh11, Rnf10, Piwil4, Il17ra, Nt5c2, Syt16, Cox6b1, Cidea, Polr1h, D630036H23Rik, Tiam1, Mttp, Sstr3, Def8, Sdccag8, Ndfip2, Ccdc92, Tnrc6b, Slc22a5, Rbm4, S1pr5,
Kirrel2, Tmem94, Tamm41, Casp14, Trmt13, S100a2, Naa12, Zkscan2, Oscar, Rbm15b, Uhrf1, Fbp1, Ccdc63, Bcl2l11, Clic1, Sf3b1, Ptbp2, Abca4, Hira, Etl4, Fdx2, Rhbdd1, Cnrip1, Prkch, Scamp5,
Slc5a1, Fbxo36, 4930595D18Rik, Eml2, Polg, Susd4, Gan, Rap1gap2, Igf2, Rfc2, Arhgef5, Six1, Dennd6a, Nat8l, Srpk1, Sdsl, Cdpf1, Hars2, Pgap6, Aspm, Eya1, Pard6b, Rnf213, Ldaf1, Asl,
Pebp1, Slc25a5, Stard13, Tmem167b, Gls, Dnaja1, Tal2, Hspa1a, Larp4, Hoxa7, A830005F24Rik, Ptpn1, Parva, Pusl1, Rpl6, Dusp11, Kcnc4, Tsen2, Septin9, F8a, Pomc, Ppm1b, Glp2r, Ncf1, Mief1,
Clcn3, Smad3, Fam3b, Arhgef40, Majin, Htra4, Zcchc14, Gimap9, Has2, Dcbld2, Bckdk, Acvr1, Cacul1, Zfp160, Sh3yl1, Hnrnpk, Dap3, Zfp428, Bmpr2, Slc12a5, Mettl26, Ror2, Slurp2, Gm1604b, Phactr1,
Slc25a47, Rsph4a, Mmab, Antkmt, Tmed1, Usp21, Luzp1, Klhl7, Ddit3, Ybx1, Cep120, Pcsk7, Pabir1, Cnot11, Msn, Hax1, Msmo1, Nufip1, Emc9, Esyt3, Disc1, Dgkq, Anks1b, Fbxo27, Rbmx2,
Lrrfip1, Rgs4, Atp6v1e2, Kifap3, Tti1, Gdf5, Tmem127, Tcf21, Atp1b1, Ddx39a, Lyrm1, Usp48, Zgrf1, Sun3, Peg3, Zc3hav1, Tent5a, Gm21985, Ccnd3, Cntn5, Alkbh3, Drc3, Saxo4, Cyth3, Syf2,
Zfp488, Gm11733, Akap12, Dtx1, Lmf2, Spaca6, Septin12, Trim60, Btf3l4, Scd4, Stmn1, Tmem53, Cav1, Mctp1, Lvrn, Prdm14, Pxdn, Rrm2b, Lamp2, Slc35f6, Nfkbie, Kctd21, Galc, Nmrk1, Adgra2,
Foxf2, Tnfaip2, Eif4e2, Txndc9, Frrs1, Gm20422, Fbxo30, Ppp1r11, Specc1, Degs1, Shroom2, Cnksr3, St14, Ccdc169, H2bc4, Gm6871, Map1lc3a, Grm4, Uqcrh, Mcf2l, Lamb3, Asb10, Tbc1d24, Ensa, Batf3,
Dnah6, Nsg2, Trappc8, Tmem79, Atad3a, Pus3, Cul7, Bsx, Tspan1, Cnn1, Pbx4, Zfp369, Plk5, Evi2a, Actr2, Pcdh1, Eomes, Tlcd5, Csf3, Spmip6, Shisa6, Suco, Tomt, Gpr135, Zcchc24,
Pla2g2e, Agbl3, Tpbgl, Lrat, H2-T23, Plekhg5, Ppp4r3a, Tacc2, Arhgap20, Aqp11, Zcwpw1, Tprn, Cyfip1, Cspp1, Lcn3, Bcs1l, Nono, Stox1, Usp16, Nf1, Cdc25c, Ets1, Slc35h1, Cnpy4, Eif2ak4,
Fcho1, Ifna4, Ipo9, Zscan10, Ap1ar, Zfp148, Cox7a2l, Col17a1, Treml1, Otud6a, Bag5, P2rx1, Alg11, Abcb1b, Map3k21, Plekhg4, Rasal3, Pcdhgc4, H2ax, Greb1l, Rrp1b, Prkag3, Rtkn2, Mob2, Eef2,
Crcp, Znrf3, Rps6kl1, Arhgap22, Nckap1l, Utrn, Cog6, Cdk5rap3, Tbr1, Cap2, Tbata, Dlgap3, Bhlhe40, Hspa14, Zfp207, Chrna3, Zng1, Ppih, Suv39h2, Hhat, Spata31e2, Add1, Arl6ip1, Bglap2, Gngt2,
Slc2a1, Rab4b, Crat, Drd1, Xpo1, Setmar, 4930519P11Rik, BB014433, Grhpr, Arhgef15, Mtarc2, Tigit, Frmd6, Pkm, Mettl6, Dennd10, Fth1, Slc50a1, Pim2, F11r, Hsf2, Akt1, Zfp65, Samd14, Zfp335,
Cstf1, Rdh8, Ece1, Erln, Pgd, Gm26596, Myh7b, Tsc22d3, Tradd, Urod, Gdpd5, Syvn1, Trpc7, Adamts1, Anks1, Gja5, Iah1, Sigmar1, Unc5c, C1qtnf2, Slc35e1, Tas1r2, Hspa12a, Katnb1, Polm,
Rnasel, Zbed4, Tnk2, Ppp4r3b, Sstr1, Ptgs2, Exosc5, Sgms2, Snhg11, Cldnd1, Serpinb5, Gm21738, Anapc16, Tg, Cstf3, Lepr, Tuba8, Slc7a9, Il18bp, Exosc4, Alox5, Slc7a7, Polg2, Cfap221, Tcerg1l,
Taok2, Rab33a, Irf9, Cd163, Ss18l2, Mbd2, Mgmt, Elapor2, Ccn2, Rasgrp3, Zfyve16, Ncaph, Ryr3, Kat7, Heyl, Sfr1, Itga2, Uhrf2, Megf8, Naa60, Nsmaf, S1pr3, Atp8a2, Brdt, Slc25a28,
Flrt3, Tmem67, Setd3, Zfp322a, Syce2, Doc2a, Scamp2, Pink1, Cdnf, Zfp936, Slc15a3, Ydjc, Dtd1, Agpat2, Arhgap12, Zdhhc13, Bmerb1, Gpn2, Arhgap26, Mpzl1, Ly6g5b, B3gnt7, Ano4, Eps8l1, Prkaa1,
Hmbs, Zfp367, Fgf15, Lim2, Htatsf1, Slc25a31, Lmbrd1, Clybl, C1qtnf4, Ndufb4, Ggta1, Efcc1, Mfap1b, Acsf2, Stkld1, Hs3st5, Luc7l3, Pbrm1, Cep44, St13, Dnajb6, Kcnj4, Il17rb, Prpf40a, Cdk20,
Ppm1d, Plxna3, Matcap1, Slc25a22, Lsp1, Smpd1, Sf3a1, Galnt10, Banp, Sgsm3, 4933414I15Rik, Txnl4b, Rnf212, Krtap4-24, Dzip1l, Tada2b, Epcam, Slc3a2, Mrpl44, Nsun2, Igsf23, Pik3r1, Rnase4, Nudt19, Tmem65,
Kazald1, Sufu, Hs6st1, Edaradd, Ntpcr, Luc7l2, Radil, Rarb, Armh4, Lefty1, Tamalin, Ppm1n, Adamtsl5, Ccdc177, Akna, Nagk, Nfatc3, Snx17, Dock5, Plekhm1, Megf10, B4galt6, Kalrn, Zswim1, Gm973

Transcription factor: Tp63
